TMEM184A (Homo sapiens): relations recorded in curated interaction databases

TMEM184A interacts with AASDHPPT (BioGRID) [PMID 33961781]; ACSF3 (IntAct/BioGRID) [PMID 28514442, 33961781]; AFDN (IntAct/BioGRID) [PMID 28514442]; AGPAT2 (BioGRID) [PMID 33961781]; AGPAT5 (BioGRID) [PMID 33961781]; AHNAK (IntAct/BioGRID) [PMID 30021884]; AK4 (BioGRID) [PMID 33961781]; ALDH4A1 (IntAct/BioGRID) [PMID 28514442, 33961781]; APEX1 (BioGRID) [PMID 28986522]; ASMTL (BioGRID) [PMID 33961781]; ASS1 (IntAct/BioGRID) [PMID 28514442, 33961781]; ATL3 (BioGRID) [PMID 33961781]; ATP6V1H (BioGRID) [PMID 33961781]; BAIAP2L1 (IntAct/BioGRID) [PMID 28514442, 33961781]; CAV1 (IntAct/BioGRID) [PMID 28514442, 33961781]; CAV2 (BioGRID) [PMID 33961781]; CAVIN3 (BioGRID) [PMID 33961781]; CDS2 (BioGRID) [PMID 33961781]; CPT1A (BioGRID) [PMID 33961781]; CYBA (BioGRID) [PMID 33961781]; DERL2 (BioGRID) [PMID 33961781]; DGAT1 (BioGRID) [PMID 33961781]; DGUOK (IntAct/BioGRID) [PMID 28514442, 33961781]; DHRS7B (BioGRID) [PMID 33961781]; DNAJC11 (BioGRID) [PMID 33961781].
TMEM184A interacts with DPY19L1 (BioGRID) [PMID 33961781]; EMC2 (BioGRID) [PMID 33961781]; ENDOD1 (BioGRID) [PMID 33961781]; GPAT4 (BioGRID) [PMID 33961781]; GPRC5C (BioGRID) [PMID 33961781]; GSPT1 (BioGRID) [PMID 33961781]; GTF2F2 (IntAct/BioGRID) [PMID 28514442, 33961781]; HIBCH (IntAct/BioGRID) [PMID 28514442, 33961781]; HNRNPH1 (BioGRID) [PMID 26760575]; HNRNPL (BioGRID) [PMID 28611215]; HS2ST1 (BioGRID) [PMID 33961781]; IBA57 (IntAct/BioGRID) [PMID 28514442, 33961781]; IFITM3 (BioGRID) [PMID 33961781]; INTS1 (BioGRID) [PMID 33961781]; ISCU (IntAct/BioGRID) [PMID 28514442, 33961781]; ISOC2 (BioGRID) [PMID 33961781]; IVD (BioGRID) [PMID 33961781]; KCTD15 (IntAct/BioGRID) [PMID 28514442, 33961781]; LPGAT1 (BioGRID) [PMID 33961781]; LYRM7 (IntAct/BioGRID) [PMID 28514442]; MBOAT7 (IntAct/BioGRID) [PMID 28514442]; MCMBP (IntAct/BioGRID) [PMID 28514442]; ME2 (IntAct/BioGRID) [PMID 28514442, 33961781]; MGST3 (BioGRID) [PMID 33961781]; MMUT (IntAct/BioGRID) [PMID 28514442].
TMEM184A interacts with MOV10 (BioGRID) [PMID 22658674]; MPDU1 (BioGRID) [PMID 33961781]; MTX2 (BioGRID) [PMID 33961781]; NRDC (IntAct/BioGRID) [PMID 28514442, 33961781]; NTSR1 (BioGRID) [PMID 33961781]; OXA1L (BioGRID) [PMID 33961781]; OXSM (BioGRID) [PMID 33961781]; PDP2 (IntAct/BioGRID) [PMID 28514442, 33961781]; PDXDC1 (IntAct/BioGRID) [PMID 28514442]; PIGG (BioGRID) [PMID 33961781]; PRKN (BioGRID) [PMID 35256949]; PTDSS2 (BioGRID) [PMID 33961781]; PTP4A1 (BioGRID) [PMID 33961781]; RABL3 (BioGRID) [PMID 33961781]; RARS2 (BioGRID) [PMID 33961781]; RBM38 (IntAct/BioGRID) [PMID 28514442]; RCHY1 (BioGRID) [PMID 21988832]; REEP4 (BioGRID) [PMID 33961781]; RER1 (BioGRID) [PMID 33961781]; RFT1 (BioGRID) [PMID 33961781]; RRM1 (IntAct/BioGRID) [PMID 28514442, 33961781]; RTF2 (IntAct/BioGRID) [PMID 28514442, 33961781]; SFXN3 (BioGRID) [PMID 33961781]; SHMT2 (IntAct/BioGRID) [PMID 28514442, 33961781]; SIGMAR1 (BioGRID) [PMID 33961781].
TMEM184A interacts with SIRT5 (BioGRID) [PMID 33961781]; SLC25A15 (BioGRID) [PMID 33961781]; SLC25A40 (BioGRID) [PMID 33961781]; SLC33A1 (BioGRID) [PMID 33961781]; SLC5A3 (BioGRID) [PMID 33961781]; SLC7A1 (BioGRID) [PMID 33961781]; SLC7A6 (BioGRID) [PMID 33961781]; SOAT1 (BioGRID) [PMID 33961781]; SPAG9 (BioGRID) [PMID 33961781]; SPG7 (BioGRID) [PMID 33961781]; SURF4 (BioGRID) [PMID 33961781]; SYNJ2BP (BioGRID) [PMID 33961781]; TAP1 (BioGRID) [PMID 33961781]; TMCO1 (BioGRID) [PMID 33961781]; TMEM209 (BioGRID) [PMID 33961781]; TMEM41B (BioGRID) [PMID 33961781]; TMEM87A (BioGRID) [PMID 33961781]; TNFAIP2 (BioGRID) [PMID 33961781]; TOMM22 (BioGRID) [PMID 33961781]; TRIM25 (BioGRID) [PMID 29117863]; UNC93B1 (BioGRID) [PMID 33961781]; UQCRQ (BioGRID) [PMID 33961781]; VKORC1L1 (BioGRID) [PMID 33961781]; WFS1 (BioGRID) [PMID 33961781]; YARS2 (IntAct/BioGRID) [PMID 28514442, 33961781].